Organism: Candida albicans SC5314
Source: Gene Ontology annotations
Aspect: biological process
Evidence codes: IEA electronic annotation; IMP mutant phenotype

Genes annotated directly (25):
- CCN1 (Ccn1p): acts upstream of or within, IMP PMID:36879823
- CLG1 (Clg1p): acts upstream of or within, IMP PMID:36879823
- CPP1 (tyrosine/serine/threonine protein phosphatase): acts upstream of or within, IMP PMID:9398674
- HSL1 (protein kinase): acts upstream of or within, IMP PMID:36879823
- PDE2 (3',5'-cyclic-nucleotide phosphodiesterase): acts upstream of or within, IMP PMID:14617167
- CDC7 (serine/threonine protein kinase): acts upstream of or within, IMP PMID:27644158; IMP PMID:36879823
- CLN3 (cyclin): acts upstream of or within, IMP PMID:36879823
- FRK1: acts upstream of or within, IMP PMID:36879823
- CDC28 (cyclin-dependent serine/threonine-protein kinase): acts upstream of or within, IMP PMID:36879823
- RME1 (Rme1p): acts upstream of or within, IMP PMID:39078139
- NMA111 (Nma111p): acts upstream of or within, IMP PMID:35534671
- TUP1 (chromatin-silencing transcriptional regulator): acts upstream of or within, IMP PMID:36847358
- ESA1 (NuA4 histone acetyltransferase complex catalytic subunit): acts upstream of or within, IMP PMID:40795216
- HSP90 (Hsp90 family chaperone): acts upstream of or within, IEA
- DBF4 (protein serine/threonine kinase activating protein): acts upstream of or within, IMP PMID:27644158; IMP PMID:36879823
- CAK1 (cyclin-dependent protein kinase-activating kinase): acts upstream of or within, IMP PMID:36879823
- SSN3 (cyclin-dependent serine/threonine protein kinase): acts upstream of or within, IMP PMID:34982775
- PES1 (mRNA-binding ribosome synthesis protein): acts upstream of or within, IMP PMID:19075239
- CDC6 (AAA family ATPase): acts upstream of or within, IMP PMID:36879823
- GIN4 (protein kinase): acts upstream of or within, IMP PMID:36879823
- PGA26 (Pga26p): acts upstream of or within, IMP PMID:21439008
- CAALFM_C208380CA (protein kinase activating protein): acts upstream of or within, IMP PMID:36879823
- YBH3: acts upstream of or within, IMP PMID:35534671
- BCY1 (cAMP-dependent protein kinase regulatory subunit): acts upstream of or within, IMP PMID:14523129
- NRG1 (Nrg1p): acts upstream of or within, IMP PMID:11532938; IMP PMID:12060662; IMP PMID:14555488; IMP PMID:20232156; 3 more

Further genes annotated to more specific terms (49):
- SCH9 (serine/threonine protein kinase)
- PGA1 (Pga1p)
- HAL9 (Hal9p)
- SPT3 (transcriptional regulator)
- CAT8 (DNA-binding transcription factor)
- HAT2 (Hat2p)
- SNT1 (Snt1p)
- RBD1 (Rbd1p)
- ZCF13 (Zcf13p)
- ZCF8 (Zcf8p)
- RGT1 (Rgt1p)
- RFX2 (Rfx2p)
- SET3 (histone-binding protein)
- BCR1 (transcription factor BCR1)
- TYE7 (regulatory transcription factor TYE7)
- HST3 (NAD-dependent histone deacetylase)
- HAT1 (histone acetyltransferase catalytic subunit)
- RGD1 (Rgd1p)
- GPI19 (phosphatidylinositol N-acetylglucosaminyltransferase)
- GAL10 (bifunctional UDP-glucose 4-epimerase/aldose 1-epimerase)
- SFL2 (Sfl2p)
- HOT1
- STD1 (Std1p)
- FGR17 (Fgr17p)
- GPR1 (Gpr1p)
- WOR2 (Zn(II)2Cys6 transcription factor WOR2)
- RIM101 (alkaline-responsive transcriptional regulator)
- SFL1 (Sfl1p)
- TRX1 (thioredoxin)
- FKH2 (forkhead family transcription factor)
- DOA1 (Doa1p)
- SSN6 (transcription regulator)
- HOG1 (mitogen-activated protein kinase)
- RFG1 (HMG domain-containing transcriptional repressor)
- PHO81 (Pho81p)
- SOH1 (Soh1p)
- TPK1 (cAMP-dependent protein kinase catalytic subunit TPK1)
- CRK1 (cyclin-dependent serine/threonine protein kinase)
- CHS7 (Chs7p)
- RAD51 (recombinase)
- RAD52 (recombinase)
- HAP5 (Hap5p)
- KIN28
- RTT109 (H3 histone acetyltransferase)
- SKO1 (Sko1p)
- HOS2 (histone deacetylase)
- SNF1 (AMP-activated serine/threonine-protein kinase catalytic subunit)
- RAP1 (DNA-binding transcription factor)
- CAALFM_C601220CA (uncharacterized protein)

GO term: negative regulation of filamentous growth
Any process that decreases the frequency, rate or extent of the process in which a multicellular organism or a group of unicellular organisms grow in a threadlike, filamentous shape.
Identifier: GO:0060258
Parent terms: is a regulation of filamentous growth; is a negative regulation of growth
Regulates: negatively regulates filamentous growth
Child terms with annotated genes: negative regulation of filamentous growth of a population of unicellular organisms (53)
